Organism: Homo sapiens
Source: GenCC gene-disease validity submissions

Genes (1):
- NDUFA13 (NADH:ubiquinone oxidoreductase subunit A13): limited (autosomal recessive, Ambry Genetics); strong (autosomal recessive, PanelApp Australia) PMID:25901006 PMID:32722639

Disease: mitochondrial complex I deficiency, nuclear type 28
Identifier: MONDO:0032632
